# DNA repair (M76)

Organism: Homo sapiens
Source: Blood transcription modules (Li and others, 2014)

Genes (22):
RAD50 POLD1 FANCD2 POLD3 PCNA FANCG RPA3 RPA1 RFC2 BRCA2 RFC5 RAD51 BRCA1 FEN1 FANCI RFC4 H2AX LIG1 POLE2 GTF2H1 RFC3 MRE11
